microRNA set: Ttk
Species: Mus musculus
Database: miEAA, miRTarBase mature

microRNAs (3):
mmu-miR-1936 mmu-miR-5101 mmu-miR-669b-5p
